Organism: Aspergillus nidulans FGSC A4
Source: Gene Ontology annotations
Aspect: biological process
Evidence codes: IEA electronic annotation

Genes annotated directly (2):
- ANIA_04209 (putative nucleotide-sugar transporter): involved in, IEA
- ANIA_10676 (putative UDP-galactose transporter): involved in, IEA

Further genes annotated to more specific terms (2):
- ANIA_03948 (putative nucleotide-sugar transporter)
- hut1

GO term: pyrimidine nucleotide-sugar transmembrane transport
The process in which a pyrimidine nucleotide-sugar is transported across a membrane. Pyrimidine nucleotide-sugars are pyrimidine nucleotides in glycosidic linkage with a monosaccharide or monosaccharide derivative.
Identifier: GO:0090481
Synonyms: pyrimidine nucleotide-sugar membrane transport
Parent terms: is a nucleotide-sugar transmembrane transport
Child terms with annotated genes: UDP-glucose transmembrane transport (2); UDP-galactose transmembrane transport (2)
